Organism: Homo sapiens
Source: Enrichr library PheWeb 2019
Set type: genes mapped to variants associated with a trait
Resource: http://pheweb.sph.umich.edu/

Genes (28):
- SLC1A3 (solute carrier family 1 member 3)
- TRPC3 (transient receptor potential cation channel subfamily C member 3)
- ST6GALNAC5 (ST6 N-acetylgalactosaminide alpha-2,6-sialyltransferase 5)
- LPAR4 (lysophosphatidic acid receptor 4)
- ANKS1B (ankyrin repeat and sterile alpha motif domain containing 1B)
- EMCN (endomucin)
- RFC1 (replication factor C subunit 1)
- MACC1 (MET transcriptional regulator MACC1)
- LMAN1 (lectin, mannose binding 1)
- CEP85L (centrosomal protein 85L)
- LINC01619 (long independently transcribed non-coding RNA 1619)
- FAM184A (family with sequence similarity 184 member A)
- LILRA4 (leukocyte immunoglobulin like receptor A4)
- ADGRB3 (adhesion G protein-coupled receptor B3)
- TDRD3 (tudor domain containing 3)
- TMEM18 (transmembrane protein 18)
- OR10AD1 (olfactory receptor family 10 subfamily AD member 1)
- KLF12 (KLF transcription factor 12)
- RBFOX3 (RNA binding fox-1 homolog 3)
- CHODL (chondrolectin)
- TDRD5 (tudor domain containing 5)
- TRH (thyrotropin releasing hormone)
- OR52K2 (olfactory receptor family 52 subfamily K member 2)
- IGLV10-54 (immunoglobulin lambda variable 10-54)
- BMP2 (bone morphogenetic protein 2)
- RTL3 (retrotransposon Gag like 3)
- ATXN1 (ataxin 1)
- HDGFL1 (HDGF like 1)

Set: Lipoma
